Organism: Caenorhabditis elegans
Source: Gene Ontology annotations
Aspect: cellular component
Evidence codes: IBA biological aspect of ancestor; IDA direct assay; IEA electronic annotation; ISS sequence or structural similarity

Genes annotated directly (2):
- micu-1 (Calcium uptake protein 1 homolog, mitochondrial): located in, ISS; IEA
- cps-6 (Endonuclease G, mitochondrial): located in, IDA PMID:27338704

Genes annotated directly: is active in, IBA | located in, IEA (7):
cyc-2.2, cyc-2.1, prel-1, prel-3, cox-17, T20D3.14, eat-3

Genes annotated directly: located in, IEA (10):
- blos-1 (Biogenesis of lysosome-related organelles complex 1 subunit 1)
- coa-5 (Cytochrome c oxidase assembly factor 5)
- F56C11.3 (Sulfhydryl oxidase)
- famh-136 (FAM161 homolog famh-136)
- let-754 (Adenylate kinase)
- micu-3 (EF-hand domain-containing protein)
- ndub-7 (NADH dehydrogenase)
- nduf-5 (NADH dehydrogenase)
- suox-1 (Cytochrome b5 heme-binding domain-containing protein;sulfite oxidase)
- T20B12.7 (Anamorsin homolog)

Genes annotated directly: is active in, IBA (6):
coa-7, cox-19, F11C1.1, F42H10.2, ZK616.2, ZK616.3

Further genes annotated to more specific terms (3):
tin-13, tin-9.1, tin-9.2

GO term: mitochondrial intermembrane space
The region between the inner and outer lipid bilayers of the mitochondrial envelope.
Identifier: GO:0005758
Synonyms: mitochondrial envelope lumen
Parent terms: is a organelle envelope lumen; part of mitochondrial envelope
Child terms with annotated genes: mitochondrial intermembrane space chaperone complex (3)
